GO term: formate metabolic process
Species: Macaca mulatta
Database: Gene Ontology annotations
Description: The chemical reactions and pathways involving formate, also known as methanoate, the anion HCOO- derived from methanoic (formic) acid.
Identifier: GO:0015942
Synonyms: formate metabolism
Parent terms: is a monocarboxylic acid metabolic process
Child terms with annotated genes: formate biosynthetic process (3)
Aspect: biological process
Evidence codes: IEA electronic annotation

Genes annotated directly (1):
- MTHFD1L (methylenetetrahydrofolate dehydrogenase (NADP+ dependent) 1 like): involved in, IEA

Further genes annotated to more specific terms (2):
- MTHFD2 (methylenetetrahydrofolate dehydrogenase (NADP+ dependent) 2, methenyltetrahydrofolate cyclohydrolase)
- SHMT2 (serine hydroxymethyltransferase 2)
